Factor: MLLT1 (MLLT1 super elongation complex subunit)
Species: Homo sapiens
Database: ChIP-Atlas target genes
Method: ChIP-seq peaks within 1 kb of the transcription start site, averaged over public experiments; at most 1,000 genes are listed

Genes ranked by mean peak score (1000):
SNRPB2, MRPS23, CCDC59, EXOC2, SURF6, RBSN, LACTB, MRPS15, TMEM167B, KDM8, PSMD3, CSTF1, AURKA, PALB2, DCTN5, EIF2B3, INO80, VPS72, DPH1, FAN1, RWDD1, AMBRA1, TAF3, RIF1, ZNHIT3,
POMT1, DYNC2I1, KLHDC10, PUS10, PEX13, MLST8, RSRC1, PEX16, U2SURP, RAF1, POC1B-GALNT4, NDUFA5, YARS1, S100PBP, RAD54L, PCNX3, GINS3, MAP3K11, RPL22, PSMA1, PLA2G15, CPPED1, DCP1B, RPS15A, DCLRE1B,
AP4B1, TAOK3, C2CD5, IKZF4, SCP2, CCT8, PSD, FBXL15, COPS4, PTCD1, CPSF4, TPK1, GNE, HEATR5A, SOS1, VAMP4, BROX, AIDA, PIKFYVE, PGD, SKIC3, ARSK, LSM5, PPM1B, PET117,
KAT14, TEX2, FKBPL, PEX14, RASAL2, LRP12, RBM48, PEX1, RSF1, AAMDC, CYP20A1, COX16, DCTN6, WDR12, CARF, MTFR2, BRD3OS, COX19, TSHZ1, GPHN, TMBIM4, ABCB10, CCDC12, VPS28, PSMG4,
MMADHC, PRDM4, KRAS, RNF8, C10orf143, TTC21A, GORASP1, HDGF, PRRT3, DDR2, CEP70, WIZ, RANBP9, MORC2, GBE1, TBC1D14, DYNC2H1, HIPK1, ANXA11, SNX18, PDCD5, CUTA, EXD1, CHP1, DYNLRB1,
TFDP2, FBXO7, EMC9, AGA, GLRX3, DPY30, REV3L, TMTC3, CEP290, H1-2, VPS13D, FZD1, ZSCAN30, TTC36, TMEM25, MTRNR2L8, TSR2, H1-4, H2BC5, MTRNR2L2, IMP4, VMA22, SMN2, SMN1, WDR13,
RABGAP1L, FBXW5, C8G, HFM1, SPATC1L, ST7, H4C12, H4C11, CYP51A1, WDR45B, PSIP1, WDR47, STAT2, H4C15, H4C14, TMBIM6, NAF1, WDR74, NDUFA12, UBAP2L, LTAP1, H2BC21, H2AC20, CWC25, H2AC21,
RAB33B, FBL, ANP32E, LOC100287896, LIPT2, JMJD1C, AP1G1, SPAST, H4C3, H4C8, PARP1, H2AC11, OTUD7B, ZNF414, H2BC11, HAUS6, TSHZ2, HSP90AB1, H3C2, H1-3, DCAF5, MED18, ENOSF1, DIP2A, GOLGA4,
CNOT1, KDM2A, PROSER3, HSPB6, RPL41, H2BC8, H2AC8, DDIT4, EIF5A, H2BC18, H2AC19, H2AC18, PRKCI, GAPVD1, LRRC8A, KYAT1, H3C13, ATXN7L2, TAF5, NLRP1, NTAQ1, EGR1, PRMT6, TCERG1, PRDX1,
SIRT4, MRPS18B, GABPB1, PPFIA4, NMI, TRIAP1, SERPINB8, COG2, PAXBP1, TMEM87B, BTRC, TMEM106B, CCNI, PRAME, H3C15, H3C14, LAMP1, RPS11, TXNIP, SP2, RNF24, TPRKB, ZNF3, USP37, CNOT9,
H4C5, TMEM160, NACC1, TM9SF4, PSMB6, NT5C, ATP5MC2, TOP2A, DDX5, RAD54B, SMNDC1, PSMD4, H2BC17, H2AC17, H3-3B, GIPR, ZNF18, KRR1, SKA2, CD55, DNM2, ABCD4, ZBTB40, TRAPPC12, MRPL39,
RLF, DMBX1, PRR14, LUC7L2, NUP155, REEP3, ATP5F1B, RNASEH2A, RAB5B, WDR36, RHOBTB3, RBM42, COX6C, NUP214, GTF2A2, AKR1A1, FKBP5, NRDC, HACE1, SRSF7, FSBP, TBL3, KLF6, HSPA5, MRPL19,
C1orf74, AP1M1, SLC38A2, KHSRP, TPR, ODR4, FMC1-LUC7L2, SARAF, MPND, H4C4, NCF2, CS, EIF4G2, ADD1, PXMP4, UBC, MYL12A, SNX16, PRR11, RPF1, ARFGEF2, ZNF16, NRIP1, IRX5, RCC1,
MCAT, HLA-DOA, BPGM, STAT6, GTF3C6, N4BP2, H2BC4, H2AC6, CIC, KDM3A, CSNK1A1, FGGY, FTL, MYL6, AXDND1, TTC14, DSTYK, SLC3A2, TIMM17A, GBA1, SAR1B, ERAP1, C11orf68, HYLS1, NFATC2IP,
SSNA1, ANAPC2, TRMT61B, GTF2IRD2B, ICAM2, NUFIP2, KHDC4, FZD2, ENO1, MT2A, TFPT, PRPF31, SEC61A2, ABHD2, H2BC12, H2AC12, GFOD2, RPL5, EDF1, ZNFX1, GM2A, ZNF619, DRAP1, RAB4B, HNRNPC,
ERCC2, RBX1, ARB2A, RUFY3, CENPM, SFSWAP, MRPL3, PSMD14, PHTF1, SENP6, MST1, HNRNPH1, TAL1, H2BC13, H2AC13, SENP5, H3C4, PIGBOS1, PIGB, EEF1A1, RFX1, RRN3, RPS26, HEXIM1, USP18,
LEMD2, FBXL19, MBNL1, POLR2J3, LRCH4, GIPC1, FBXO24, SPATA1, GNG5, POLDIP3, MTIF2, AHCY, ADSL, ZBTB4, POLR2A, SETX, SRRM2, NOTCH2NLA, NUF2, TRA2B, JUN, GABPB2, H3C10, EIF4A2, SP1,
CHUK, GPATCH3, SLC39A8, ZNF335, RPL6, NOTCH2NLC, SEC61A1, EIF1, MED1, COA6, ZNF687, TNFSF9, TMEM209, FBXO46, DDX39B, ENDOG, COQ7, ZNF613, NOD1, IKZF2, SLC25A25, NAIF1, ZNF484, ZNF207, BAG6,
TBC1D15, PTMA, LRP6, NBN, MCL1, CCDC77, MAGOH, PABPN1, BRIX1, SF3A3, CSDE1, CASC3, THUMPD3, MYC, STX3, PIAS2, KATNAL2, NUDT13, CDKL3, BRD7, DNAJC15, ZCCHC24, SCAF1, SRSF3, GP1BB,
RBM8A, MRPS14, MFF, CHFR, SMAP2, HDAC2, WRAP53, TOMM40, DDX39A, TUBA1C, HNRNPD, PIGH, ATAD3A, MYL5, ATP5ME, ZNF611, IRF2BP2, H2BC7, H2AC7, DHX33, EIF2AK3, ZNF300, FRRS1, NFE2L2, CARD8,
NACA, TRAPPC9, DOCK8, H4C9, ARLN, STARD4, STMP1, ZNF26, HBP1, SNRPC, TRNT1, SQOR, TMED1, MEAF6, PRPF40A, ARL6IP6, MAD2L1BP, CALR3, C19orf44, RPS27L, GSPT1, ALKBH7, RGS1, METTL3, DDX19B,
SYNCRIP, NDUFA2, IK, BMS1, YWHAZ, TEPSIN, NDUFAF8, PGGT1B, ZSCAN31, BNIP3L, PWP1, ZNF142, SLTM, KRT18, BCS1L, TMSB4X, TMEM248, MRPS22, FLT3, FIGNL1, CADM2, PDCD10, LSM8, SPRING1, RNFT2,
CCNL1, STXBP2, H2BC15, H2AC15, RMDN2, FABP6, VTA1, NMBR, TBC1D13, ABHD16A, RAD51AP1, FERRY3, KAT7, BICRA, NGDN, FLCN, MAP1LC3B2, GARS1, SHISA5, SNAPC3, SKIC2, NELFE, VPS29, RAD9B, MTCH2,
RNF43, NUP62, IL4I1, ATF5, ABCB8, ID1, DCAF10, EVI5L, CHD2, FLOT1, PSMC3, ZNF772, SETD1B, RPS8, CENPN, RRP1B, HSF2BP, IER3, GTPBP2, DUS1L, APC, WASF2, NFX1, PSMC2, FAM8A1,
OCIAD1, TRIP4, ECE1, ETNK1, OSBP, MRI1, SNX14, HNRNPA0, PTP4A2, SLC35B1, GALK2, CTDSP2, SH2D6, PNKD, AAMP, CCL3, TCF12, YJU2B, SNX4, TMEM53, ARMH1, EIF4A1, IL32, ZCCHC9, GPR137,
TMEM101, CBX3, CALM2, NFE2L1, AMD1, TERF2, SSBP1, SIKE1, AJUBA, TANK, CBR4, TEX14, RAD51C, PRPF3, DUSP1, ARL4A, TGOLN2, SERPINI1, MCOLN1, ZNF286A, STRIP1, DCP1A, SCNM1, LYSMD1, ZNF528,
NCOR1, UCHL5, RPL10, AFF4, CERS5, ZC3H6, PHF19, H4C1, AARS1, NHLRC2, SNRNP35, NOC4L, DDX51, ARID2, GET1, DOLPP1, ARRDC3, HNRNPA2B1, FOS, PIK3R1, HSPA9, DNAJC2, CRLF3, PFDN4, PDIA3,
RSRP1, NLK, LIN54, VEZT, FGD6, TTI2, PPP2R5C, ESYT2, KDM5A, RPLP1, PGM1, HLA-DRA, CD74, PNOC, TRUB2, COQ4, ITGB2, ARMH3, B2M, NR2F2, UBE2J1, RPL37, HNRNPUL1, AK2, BAZ2B,
TRIP12, FBXO36, HSPA1L, HSPA1A, TAF2, TIMM22, MARCHF7, AURKAIP1, POTEF, SOD2, CANX, PI16, HLA-E, NUCKS1, NDUFS3, KBTBD4, ZKSCAN3, STIP1, CMSS1, RPS7, JUNB, WBP2, HSD17B11, CBLL1, CFAP418,
ATAD2, KMT2D, UBXN1, UTP11, PCYT1A, C1orf174, FRA10AC1, DYNC2I2, AP2B1, CREB3L3, ARRDC4, SFPQ, PAFAH2, DOHH, NME1-NME2, NME1, DERL1, UBB, UNK, SLC7A11, TBCE, PIGL, KLHL20, ZCWPW1, MEPCE,
TRIM44, AFG2B, PLK4, GATM, DRC8, PPIL4, SNAP29, PI4KA, THOC1, GAL3ST4, PSME3, MED23, FBXO11, P4HB, TRPC4AP, LTA4H, PICALM, ANAPC10, ABCE1, CCSER2, MED15, CCDC174, S100A13, TMEM208, NDUFS7,
FBXL9P, GTF2H3, EIF2B1, CDKN1A, ANKRD54, SUN1, RAB6A, RIMOC1, ACBD4, CEP192, NDUFAF1, MRM1, CDKN2AIP, EEF1AKMT1, GLO1, TGIF1, EBF1, GMEB1, NAMPT, MCCC2, ZNF830, NDUFA6, KIAA2013, CCT6B, WDR35,
DUS3L, CYC1, FBXO8, CEP44, ANAPC5, MAPK1IP1L, WDR1, SEPHS2, NET1, RPL22L1, ETS2, CHTOP, NAT10, FAM177A1, ZC3HC1, DDIT3, ZBTB45, ZYG11B, C14orf119, ZKSCAN2, RUNX1, RNASEL, H3-3A, EXOSC9, SEH1L,
PIK3R3, NOP53, IER5, RPS3A, PBLD, MANBAL, HNRNPH3, CEACAM19, C17orf75, WDR24, SRSF5, CLIC1, ZEB2, DHCR24, DENND6B, MSANTD4, OAZ1, DNAJC27, ANXA2, ATF4, ATF1, HNRNPA1, CBX5, EXOSC8, ZNF217,
ATR, SARNP, ORMDL2, KXD1, MAF1, ZC3HAV1L, CPEB2, CNOT6, H2AX, DHDDS, ABCC5, CITED2, TBC1D32, PGAM1, IPO7, NDUFS2, NDUFB6, KDM4C, ZMPSTE24, RPL13A, PRKAR1A, WDR82, LZTR1, PNRC2, MDM2,
WDCP, AARSD1, RBM23, TOM1, SLC37A4, HDGFL2, VPS37B, VHL, SLX1B, SLX1A, RBM12, HNRNPU, CPNE1, BOLA2B, BOLA2, RPL26L1, BOLA2-SMG1P6, SMG8, TCAF2, CDKN2C, FHIP2B, PREB, MEF2C, CLK1, CCDC97,
TNPO1, INTS4, HLA-DRB5, ZZEF1, USP17L5, USP17L30, USP17L29, USP17L28, USP17L27, USP17L26, USP17L25, USP17L24, CYB5D2, SH3BP5, RPSA, TRMU, TOP3B, TEX30, TCHP, PPP5D1P, CALM3, PEF1, POU3F2, CDC25C, EIF3L,
PABPC4, ASB6, ARSA, TARS3, SDAD1, ACIN1, SEMA6A, HLCS, GTF2A1, NOTCH2, USP16, H1-5, ZNF134, NFIX, MRPL35, SEC22B, RBBP5, PKIA, FAM227B, DTWD1, CYTH2, SUMF1, SF3B5, BABAM1, BFAR,
PAK1IP1, C6orf52, AMOTL2, FDXACB1, CFAP68, TSC1, STAM2, GFI1B, ZNF513, USP39, UQCC4, SMIM11B, SMIM11, PI4KB, ZWILCH, RPL4, GNAQ, ARID4A, UFC1, TDRKH, NOP16, HIGD2A, SCAMP4, MED24, ADAT3,
ZBED5, SEPSECS, ADAR, ZNF529, HECTD1, VWDE, ITSN1, CRYZL1, STXBP3, PDE12, TBC1D10B, MYL11, KRCC1, SRFBP1, EIF3E, RPL38, PBX3, MED4, RELT, GTF3C3, HMGB2, ABCB6, ITGB3BP, EFCAB7, PTP4A1
